Organism: Homo sapiens
Source: Harmonizome dataset Pathway Commons Protein-Protein Interactions
Set type: interacting protein
Association: protein-protein associations from low-throughput or high-throughput protein-protein interaction data
Measurement: association by data aggregation

Genes (17):
CUL1, PLSCR1, NEDD4, MDFI, HSP90AB1, KRTAP4-12, EZH2, UBD, ACSF3, CALCOCO2, COPS6, SUMO1, NEDD8, CHMP1A, COPS5, HSP90AA1, UBC

Gene set: FBXL18
F-box and leucine-rich repeat protein 18. Members of the F-box protein family, such as FBXL18, are characterized by an approximately 40-amino acid F-box motif. SCF complexes, formed by SKP1 (MIM 601434), cullin (see CUL1; MIM 603134), and F-box proteins, act as protein-ubiquitin ligases. F-box proteins interact with SKP1 through the F box, and they interact with ubiquitination targets through other protein interaction domains (Jin et al., 2004 [PubMed 15520277]).[supplied by OMIM, Mar 2008] (NCBI Entrez Gene Database, 80028)
Link: http://www.ncbi.nlm.nih.gov/gene/80028
